Set: CDK5
Organism: Homo sapiens
Source: Harmonizome dataset Hub Proteins Protein-Protein Interactions
Set type: hub protein
Association: protein-hub protein associations from aggregated protein-protein interaction data
Measurement: association by data aggregation
cyclin-dependent kinase 5. This gene encodes a proline-directed serine/threonine kinase that is a member of the cyclin-dependent kinase family of proteins. Unlike other members of the family, the protein encoded by this gene does not directly control cell cycle regulation. Instead the protein, which is predominantly expressed at high levels in mammalian postmitotic central nervous system neurons, functions in diverse processes such as synaptic plasticity and neuronal migration through phosphorylation of proteins required for cytoskeletal organization, endocytosis and exocytosis, and apoptosis. In humans, an allelic variant of the gene that results in undetectable levels of the protein has been associated with lethal autosomal recessive lissencephaly-7. Alternative splicing results in multiple transcript variants. [provided by RefSeq, May 2015] (NCBI Entrez Gene Database, 1020)
Link: http://www.ncbi.nlm.nih.gov/gene/1020

Genes (132):
ABL1 ACIN1 ACTN1 ADA2 AGAP2 AMPH APEX1 APP ARHGEF15 ATM BCL2 BRCA1 CABLES1 CABLES2 CACNA1C CASK CCNC CCND2 CCNG1 CDC37 CDK1 CDK16 CDK5 CDK5R1 CDK5R2
CDK5RAP1 CDK5RAP2 CDK5RAP3 CDKN1A CDKN1B CHN1 CLTC CORO1A CPN1 CRMP1 CSK CSNK1A1 CSNK1A1L CSNK1D CSNK1E CSNK1G1 CSNK1G2 CSNK1G3 CTNNB1 CTNND2 DAB1 DCX DIXDC1 DNM1 DPYSL2
DPYSL3 ENAH EPRS1 ERBB3 EZR FSD1 FYN FZR1 GAK GRIN2A GSK3B HDAC4 HTT KALRN KNSTRN LCK LMTK1 LMTK2 MAD2L2 MAP2K1 MAPK10 MAPT MEF2A MEF2D MIR9-1HG
MYC NDEL1 NEFH NEFL NEFM NES NFAT5 NOL4L NOS3 NR3C1 NTRK2 PAK1 PCNA PIK3C3 PIP5K1C PLD2 PLXNA1 PLXNA2 PLXNA3 PLXNA4 PMAIP1 PPARG PPP1CA PPP1R1A PPP1R1B
PPP1R2 PPP1R9B PRDX2 PRKN PSEN1 PTK2 PTPN2 PURA PXN RASGRF1 RASGRF2 RHOQ RPS6KA3 SET SIPA1L1 SNX33 SRC STAT3 STMN1 STX1A STX3 STXBP1 STXBP2 SUDS3 SYN1
SYNJ1 TH TLN1 TP53 TPPP VIM WASF1
